Transcription factor: RARG (retinoic acid receptor gamma)
Species: Homo sapiens
Database: ChEA3, ARCHS4 co-expression library
Content: the 300 genes whose expression follows the factor's most closely across public RNA-seq samples

Co-expressed genes (300):
CNOT12, BCL9L, SACK1H, GIPC1, NIBAN2, PKP3, CAPN1, JUP, NHSL3, TRAF7, TRIM29, NACC1, SEMA3F, ADAM15, MYO1C, SMARCD2, EVPL, SSH3, APH1A, ERF, PLXNB2, SCRIB, PTPA, NECTIN1, GJB3,
CENPB, MYOF, CDC42BPG, KRT80, PIEZO1, PPL, RAB1B, HDGF, AKT1, GANAB, LYPD3, EPHB4, HR, SLC2A4RG, INF2, ACTN4, PKP1, FLII, SERPINH1, PERP, TRIP6, U2AF2, GNB2, PCNX3, AKT1S1,
LZTS2, SHC1, MGAT4B, ESRP2, PLCB3, PRKCSH, INPPL1, SH3GL1, SNX33, RHBDF1, MINK1, EIF4G1, ITPR3, EPS8L2, LRP10, PXN, FAM120A, LAMB2, ITGB4, PLEC, FKBP10, CD151, SLC4A2, LAMA5, NDST1,
IFFO2, EHD2, ITGB5, MARVELD1, ZDHHC5, LSR, ACTN1, RAD23B, CDH3, PTK7, CAPNS1, CEP170B, SREBF1, ZNF598, SLC1A5, AP1S1, CDC42BPB, SZRD1, NELFB, FLNA, HSPB1, MOGS, ZBTB7B, INTS1, HDLBP,
IRS1, RPS6KA4, DVL1, AGRN, PKM, TKT, NFE2L1, GJB5, SEC61A1, MYH9, RHOD, PCDH1, WDR1, SCAF1, UPF1, TRIM28, G6PD, TPD52L2, AHNAK2, ALS2CL, VASN, ZNF512B, KRT19, LASP1, PTPRF,
MICALL1, MXRA8, ANKRD52, STRN4, SDF4, COL16A1, RXRA, HNRNPUL1, ISY1-RAB43, UBE2Z, ELMO3, TPM4, ITGA3, PROM2, CARM1, CERS2, IRAK1, PCOLCE, TFE3, SERINC2, CHPF2, SEMA4B, KRT5, ABL1, TGM1,
EPS8L1, CTNNA1, CDH1, GPR107, TEAD3, EPHA2, MRC2, PRR12, COL6A2, SEPTIN9, PHLDA3, RAI1, CAVIN1, GPC1, ADGRA2, ESRP1, EEF2, SERPINB5, S100A16, ARHGAP23, PTPRU, CRABP2, SH3GLB2, SMG5, SEC16A,
P4HB, KRT17, S100A11, GRHL3, MAP3K6, CLTB, LRRC59, SLC39A7, COL17A1, RAB35, CELSR1, NCOR2, YKT6, FBLN2, SH3BP5L, MFGE8, SBNO2, LTBP3, ARHGDIA, RAB25, PPP1R14B, GCN1, CHPF, CRTAP, TBC1D9B,
KRT14, SEMA3C, PRRC2A, HNRNPUL2-BSCL2, RPL8, SLC27A4, GRINA, CANT1, CDC42EP1, SLC7A1, ARF3, CORO1B, MROH6, TAOK2, LOXL1, CIC, DAG1, SYDE1, COL6A1, MTA2, CLUH, SLC7A5, ATXN7L3, GJB2, KRT8,
LAMP1, KIF1C, AMOTL2, LMNB2, SLC52A2, PLXNA1, RCC2, USP5, GRHL2, TSPAN17, SPINT1, BLTP2, TMEM184B, TWIST2, PPDPF, HNRNPL, DMKN, TNRC18, IGHD1-1, IGHD1-14, IGHD1-20, IGHD1-26, IGHD1-7, IGHD1OR15-1A, IGHD1OR15-1B,
IGHD2-21, IGHD4-11, IGHD4-17, IGHD4-23, IGHD4-4, IGHD4OR15-4A, IGHD4OR15-4B, IGHD5-12, IGHD5-18, IGHD5-24, IGHD5-5, IGHD5OR15-5A, IGHD5OR15-5B, IGHD6-13, IGHD6-19, IGHD6-25, IGHD6-6, IGHD7-27, IGHVIII-22-2, TRBD1, TRDD1, TRDD2, TRDD3, NMTRS-TGA3-1, KCTD11,
ELOCP4, TRIM60P10Y, MMP14, NUCB1, IGHD3OR15-3A, IGHD3OR15-3B, ZNF865, BCAR1, SMAD3, LY6D, EMP1, JAG2, RAB5C, LAMC1, TSPY21P, ELOCP13, SFN, FBXL19, BTBD2, KRTAP5-14P, YWHAEP2, RRAS, PRPF19, PDLIM7, MTND3P3
